# Anal stenosis

Organism: Homo sapiens
Source: Human Phenotype Ontology gene annotations

Abnormal narrowing of the anal opening.

Genes with this phenotype in their diseases (32):
- PIGN (phosphatidylinositol glycan anchor biosynthesis class N): multiple congenital anomalies-hypotonia-seizures syndrome 1 (OMIM:614080); Multiple congenital anomalies-hypotonia-seizures syndrome (ORPHA:280633, occasional)
- TP63 (tumor protein p63): ectrodactyly, ectodermal dysplasia, and cleft lip-palate syndrome 3 (OMIM:604292, 2/6)
- KDM6A (lysine demethylase 6A): Kabuki syndrome 1 (OMIM:147920)
- TBX3 (T-box transcription factor 3): ulnar-mammary syndrome (OMIM:181450)
- NBN (nibrin): Nijmegen breakage syndrome (OMIM:251260); Nijmegen breakage syndrome (ORPHA:647, very frequent)
- FERMT1 (FERM domain containing kindlin 1): Kindler syndrome (OMIM:173650, 1/11)
- AMER1 (APC membrane recruitment protein 1): osteopathia striata with cranial sclerosis (OMIM:300373, very rare)
- CDH11 (cadherin 11): Elsahy-Waters syndrome (OMIM:211380, very rare)
- SALL1 (spalt like transcription factor 1): Townes-Brocks syndrome 1 (OMIM:107480)
- RMRP (RNA component of mitochondrial RNA processing endoribonuclease): cartilage-hair hypoplasia (OMIM:250250, 1/108)
- SNRPB (small nuclear ribonucleoprotein polypeptides B and B1): cerebrocostomandibular syndrome (OMIM:117650, 1/16)
- PIGO (phosphatidylinositol glycan anchor biosynthesis class O): hyperphosphatasia with impaired intellectual development syndrome 2 (OMIM:614749, 2/3)
- PITX2 (paired like homeodomain 2): Axenfeld-Rieger syndrome type 1 (OMIM:180500); Axenfeld-Rieger syndrome (ORPHA:782, occasional)
- FRAS1 (Fraser extracellular matrix complex subunit 1): Fraser syndrome (ORPHA:2052, frequent)
- KAT6B (lysine acetyltransferase 6B): genitopatellar syndrome (OMIM:606170, 1/19)
- CHD7 (chromodomain helicase DNA binding protein 7): CHARGE syndrome (OMIM:214800)
- FREM1 (FRAS1 related extracellular matrix 1): Oculotrichoanal syndrome (ORPHA:2717, frequent); BNAR syndrome (ORPHA:217266, very frequent); oculotrichoanal syndrome (OMIM:248450, 2/10)
- MNX1 (motor neuron and pancreas homeobox 1): Currarino triad (OMIM:176450); Currarino syndrome (ORPHA:1552, frequent)
- MED12 (mediator complex subunit 12): FG syndrome 1 (OMIM:305450)
- RIPK4 (receptor interacting serine/threonine kinase 4): Bartsocas-Papas syndrome 1 (OMIM:263650, 2/4)
- DCHS1 (dachsous cadherin-related 1): Cerebrofacioarticular syndrome (ORPHA:314679, occasional)
- CACNA1C (calcium voltage-gated channel subunit alpha1 C): neurodevelopmental disorder with hypotonia, language delay, and skeletal defects with or without seizures (OMIM:620029, 1/1)
- GRIP1 (glutamate receptor interacting protein 1): Fraser syndrome (ORPHA:2052, frequent)
- HES7 (hes family bHLH transcription factor 7): spondylocostal dysostosis 4, autosomal recessive (OMIM:613686, 1/1)
- FAT4 (FAT atypical cadherin 4): Cerebrofacioarticular syndrome (ORPHA:314679, occasional)
- SMO (smoothened, frizzled class receptor): Curry-Jones syndrome (OMIM:601707)
- FOXC1 (forkhead box C1): Axenfeld-Rieger syndrome (ORPHA:782, occasional)
- CDC45 (cell division cycle 45): Meier-Gorlin syndrome 7 (OMIM:617063, 1/15)
- FREM2 (FRAS1 related extracellular matrix 2): Fraser syndrome (ORPHA:2052, frequent)
- PGAP2 (post-GPI attachment to proteins 2): hyperphosphatasia with impaired intellectual development syndrome 3 (OMIM:614207, 1/2)
- KMT2D (lysine methyltransferase 2D): Kabuki syndrome 1 (OMIM:147920)
- SALL4 (spalt like transcription factor 4): Duane-radial ray syndrome (OMIM:607323)

Identifier: HP:0002025
Synonyms: Narrowing of anal opening
Parent terms: is a Abnormal anus morphology
